regulation of carbohydrate metabolic process (GO:0006109)
Drosophila melanogaster, FlyEnrichr library GO Biological Process GeneRIF Predicted zscore

Set type: genes predicted for the term from their co-expression with genes already linked to it

Genes (40):
- AGO2 (Argonaute 2)
- Akt (Akt kinase)
- AlaRS (Alanyl-tRNA synthetase)
- Arf1 (ADP ribosylation factor 1)
- Cdc42 (Cell division cycle 42)
- cpa (capping protein alpha)
- cpb (capping protein beta)
- Cul4 (Cullin 4)
- Cyfip (Cytoplasmic FMR1 interacting protein)
- Dark (Death-associated APAF1-related killer)
- dos (daughter of sevenless)
- drk (downstream of receptor kinase)
- emb (embargoed)
- Ge-1 (Ge-1)
- Hem (HEM-protein)
- JhI-21 (Juvenile hormone Inducible-21)
- kuz (kuzbanian)
- l(2)gd1 (lethal (2) giant discs 1)
- loco (locomotion defects)
- MAPk-Ak2 (MAP kinase activated protein-kinase-2)
- Moe (Moesin)
- mst (misato)
- Pak3 (Pak3)
- Pat1 (Protein interacting with APP tail-1)
- pds5 (precocious dissociation of sisters 5)
- Pi3K92E (Phosphatidylinositol 3-kinase 92E)
- Pngl (PNGase-like)
- pnr (pannier)
- pnt (pointed)
- PPO3 (Prophenoloxidase 3)
- Rip11 (Rab11 interacting protein)
- scf (supercoiling factor)
- Sec6 (Secretory 6)
- SMC1 (Structural maintenance of chromosomes 1)
- spi (spitz)
- step (steppke)
- Swip-1 (Swiprosin-1)
- Vang (Van Gogh)
- Vps16A (Vacuolar protein sorting 16A)
- yata (yata)
